Organism: Homo sapiens
Source: Enrichr library PheWeb 2019
Set type: genes mapped to variants associated with a trait
Resource: http://pheweb.sph.umich.edu/

Genes (17):
TSPAN33 STK35 TNPO3 NFIA ZFX NALF1 TWIST2 ERBB4 ZMIZ2 GALNT13 SLITRK6 PHF21B OGDH ANKRD50 EPC1 ZNF608 DPP6

Gene list: Congenital anomalies of limbs
